Organism: Rattus norvegicus
Source: Alliance of Genome Resources disease annotations
Evidence codes: IEA electronic annotation

Associated genes (1):
- Tp63 (tumor protein p63): implicated via orthology, IEA based on TP63 (Hsa)

Disease: Rapp-Hodgkin syndrome
An ectodermal dysplasia characterized by abnormal development of ectodermal tissues including the skin, hair, nails, teeth and sweat glands and anhidrotic ectodermal dysplasia with cleft lip/palate.
Identifier: DOID:0060330
Synonyms: anhidrotic ectodermal dysplasia with cleft lip/palate; ectodermal dysplasia, Rapp-Hodgkin type; ectodermal dysplasia syndrome, Rapp-Hodgkin type; RHS
Parent terms: is a autosomal dominant disease; is a ectodermal dysplasia; is a syndrome; is a cleft palate; is a cleft lip
